PMC11354688__F5
Homo sapiens, Harmonizome dataset PFOCR Pathway Figure Associations 2024

Process of human steroidogenesis (Pathway Figure Optical Character Recognition, )

Study: PMC11354688
Link: https://pfocr.wikipathways.org/figures/PMC11354688__F5.html
Set type: pathway
Association: protein-pathway associations extracted from figures in published literature
Measurement: association by literature curation

Genes (10):
- HSD11B1 (hydroxysteroid 11-beta dehydrogenase 1)
- CYP17A1 (cytochrome P450 family 17 subfamily A member 1)
- STAR (steroidogenic acute regulatory protein)
- CYP11B1 (cytochrome P450 family 11 subfamily B member 1)
- HSD3B2 (hydroxy-delta-5-steroid dehydrogenase, 3 beta- and steroid delta-isomerase 2)
- HSD17B1 (hydroxysteroid 17-beta dehydrogenase 1)
- CYP11A1 (cytochrome P450 family 11 subfamily A member 1)
- CYP19A1 (cytochrome P450 family 19 subfamily A member 1)
- HSD17B2 (hydroxysteroid 17-beta dehydrogenase 2)
- HSD11B2 (hydroxysteroid 11-beta dehydrogenase 2)
